Organism: Rattus norvegicus
Source: Gene Ontology annotations
Aspect: biological process
Evidence codes: IBA biological aspect of ancestor; IDA direct assay; IEA electronic annotation; IEP expression pattern; IMP mutant phenotype; ISO sequence orthology; ISS sequence or structural similarity; TAS traceable author statement

Genes annotated directly (16):
- Syngr2 (synaptogyrin 2): involved in, IMP PMID:10383386; IBA
- Cadps2 (calcium dependent secretion activator 2): involved in, IEA
- Rab11b (RAB11B, member RAS oncogene family): involved in, IMP PMID:14627637; IBA; ISO
- Tmed10 (transmembrane p24 trafficking protein 10): involved in, IEP PMID:17101722; ISO
- Tmem79 (transmembrane protein 79): involved in, ISS; IBA; IEA; ISO
- Syngr3 (synaptogyrin 3): involved in, IBA; ISO
- Rab11fip1 (RAB11 family interacting protein 1): involved in, IBA
- Rab11fip5 (RAB11 family interacting protein 5): involved in, IBA; ISO
- Pex5l (peroxisomal biogenesis factor 5-like): involved in, IDA PMID:11278749
- Rab31 (RAB31, member RAS oncogene family): involved in, ISS; IEA; ISO
- Vamp2 (vesicle-associated membrane protein 2): involved in, ISO
- Cadps (calcium dependent secretion activator): involved in, TAS PMID:1516133; IEA
- Rab10 (RAB10, member RAS oncogene family): involved in, ISO
- Cdk5 (cyclin-dependent kinase 5): involved in, IMP PMID:15331630
- Syngr1 (synaptogyrin 1): involved in, IMP PMID:10383386; IBA
- Rab3a (RAB3A, member RAS oncogene family): involved in, ISO

Genes annotated directly: involved in, IEA; ISO (4):
Rab11fip2, Abca12, Stx1a, Steap2

Genes annotated directly: involved in, ISS; ISO (4):
Rab26, Myh9, Myh10, Crhbp

Further genes annotated to more specific terms (112):
- Adora3 (adenosine A3 receptor)
- Anxa3 (annexin A3)
- Apba1 (amyloid beta precursor protein binding family A member 1)
- Apba2 (amyloid beta precursor protein binding family A member 2)
- Arhgap17 (Rho GTPase activating protein 17)
- Arl8b (ARF like GTPase 8B)
- Btk (Bruton tyrosine kinase)
- Cacna1a (calcium voltage-gated channel subunit alpha1 A)
- Cacna1c (calcium voltage-gated channel subunit alpha1 C)
- Cbl (Cbl proto-oncogene)
- Ccl3 (C-C motif chemokine ligand 3)
- Cd300a (Cd300a molecule)
- Chga (chromogranin A)
- Clnk (cytokine-dependent hematopoietic cell linker)
- Cltrn (collectrin, amino acid transport regulator)
- Coro1a (coronin 1A)
- Cplx1 (complexin 1)
- Cplx2 (complexin 2)
- Cplx3 (complexin 3)
- Cplx4 (complexin 4)
- Doc2a (double C2 domain alpha)
- Doc2b (double C2 domain beta)
- Efr3a (EFR3 homolog A)
- Eqtn (equatorin)
- Erc1 (ELKS/RAB6-interacting/CAST family member 1)
- Erc2 (ELKS/RAB6-interacting/CAST family member 2)
- Fcer1a (Fc epsilon receptor Ia)
- Fcer1g (Fc epsilon receptor Ig)
- Fcgr3a (Fc gamma receptor 3A)
- Gnai1 (G protein subunit alpha i1)
- Gnaq (G protein subunit alpha q)
- Gpr15lg (G protein-coupled receptor 15 ligand)
- Grp (gastrin releasing peptide)
- Kctd9 (potassium channel tetramerization domain containing 9)
- Kit (KIT proto-oncogene receptor tyrosine kinase)
- Lyn (LYN proto-oncogene, Src family tyrosine kinase)
- Milr1 (mast cell immunoglobulin-like receptor 1)
- Mrgprx2 (MAS related GPR family member X2)
- Myo1f (myosin IF)
- Napa (NSF attachment protein alpha)
- Nkg7 (natural killer cell granule protein 7)
- Nlrp5 (NLR family, pyrin domain containing 5)
- Nr4a3 (nuclear receptor subfamily 4, group A, member 3)
- Orai1 (ORAI calcium release-activated calcium modulator 1)
- Otof (otoferlin)
- P2rx1 (purinergic receptor P2X 1)
- P2rx7 (purinergic receptor P2X 7)
- Pi4k2a (phosphatidylinositol 4-kinase type 2 alpha)
- Pla2g3 (phospholipase A2, group III)
- Plek (pleckstrin)
- Ppfia3 (PPFI scaffold protein A3)
- Ppp3cb (protein phosphatase 3 catalytic subunit beta)
- Prkaca (protein kinase cAMP-activated catalytic subunit alpha)
- Prrt2 (proline-rich transmembrane protein 2)
- Rab27a (RAB27A, member RAS oncogene family)
- Rab44 (RAB44, member RAS oncogene family)
- Rapgef4 (Rap guanine nucleotide exchange factor 4)
- Rasef (RAS and EF hand domain containing)
- Rasgrp1 (RAS guanyl releasing protein 1)
- Reln (reelin)
- Rims1
- Rims2
- Rims3
- Rph3a (rabphilin 3A)
- Rph3al (rabphilin 3A-like (without C2 domains))
- Scn11a (sodium voltage-gated channel alpha subunit 11)
- Sdf4 (stromal cell derived factor 4)
- Slc18a2 (solute carrier family 18 member A2)
- Snap23 (synaptosome associated protein 23)
- Snap25 (synaptosome associated protein 25)
- Snap29 (synaptosome associated protein 29)
- Snap47 (synaptosome associated protein 47)
- Snapin (SNAP-associated protein)
- Snca (synuclein alpha)
- Sptbn2 (spectrin, beta, non-erythrocytic 2)
- Stx11 (syntaxin 11)
- Stx1b (syntaxin 1B)
- Stx2 (syntaxin 2)
- Stx7 (syntaxin 7)
- Stxbp1 (syntaxin binding protein 1)
- Stxbp2 (syntaxin binding protein 2)
- Stxbp3 (syntaxin binding protein 3)
- Sv2a (synaptic vesicle glycoprotein 2a)
- Syk (spleen associated tyrosine kinase)
- Syn2 (synapsin II)
- Synj1 (synaptojanin 1)
- Syt1 (synaptotagmin 1)
- Syt10 (synaptotagmin 10)
- Syt11 (synaptotagmin 11)
- Syt12 (synaptotagmin 12)
- Syt13 (synaptotagmin 13)
- Syt2 (synaptotagmin 2)
- Syt3 (synaptotagmin 3)
- Syt4 (synaptotagmin 4)
- Syt5 (synaptotagmin 5)
- Syt6 (synaptotagmin 6)
- Syt7 (synaptotagmin 7)
- Syt8 (synaptotagmin 8)
- Syt9 (synaptotagmin 9)
- Tph1 (tryptophan hydroxylase 1)
- Trim9 (tripartite motif-containing 9)
- Tspan18 (tetraspanin 18)
- Unc13a (unc-13 homolog A)
- Unc13b (unc-13 homolog B)
- Unc13c (unc-13 homolog C)
- Unc13d (unc-13 homolog D)
- Vamp1 (vesicle-associated membrane protein 1)
- Vamp3 (vesicle-associated membrane protein 3)
- Vamp7 (vesicle-associated membrane protein 7)
- Vamp8 (vesicle-associated membrane protein 8)
- Ywhaz (tyrosine 3-monooxygenase/tryptophan 5-monooxygenase activation protein, zeta)
- Zp4 (zona pellucida glycoprotein 4)

GO term: regulated exocytosis
A process of exocytosis in which soluble proteins and other substances are initially stored in secretory vesicles for later release. It is found mainly in cells that are specialized for secreting products such as hormones, neurotransmitters, or digestive enzymes rapidly on demand.
Identifier: GO:0045055
Synonyms: regulated secretory pathway
Parent terms: is a exocytosis
Child terms with annotated genes: platelet degranulation (7); synaptic vesicle exocytosis (63); calcium-ion regulated exocytosis (45); leukocyte degranulation (39)
